Sclerotic vertebral endplates
Homo sapiens, Human Phenotype Ontology gene annotations

Sclerosis (increased density) affecting vertebral end plates.

Identifier: HP:0004576
Synonyms: Endplate sclerosis
Parent terms: is a Abnormality of the vertebral endplates

Genes with this phenotype in their diseases (7):
- CCN2 (cellular communication network factor 2): spondyloepimetaphyseal dysplasia, Li-Shao-Li type (OMIM:621099, 2/2)
- CCN6 (cellular communication network factor 6): progressive pseudorheumatoid arthropathy of childhood (OMIM:208230)
- CLCN7 (Cl-/H+ antiporter 7): autosomal recessive osteopetrosis 4 (OMIM:611490)
- DMP1 (dentin matrix acidic phosphoprotein 1): Autosomal recessive hypophosphatemic rickets (ORPHA:289176, very frequent)
- ENPP1 (ectonucleotide pyrophosphatase/phosphodiesterase 1): Autosomal recessive hypophosphatemic rickets (ORPHA:289176, very frequent)
- LRRK1 (leucine rich repeat kinase 1): osteosclerotic metaphyseal dysplasia (OMIM:615198, 1/1)
- SOST (sclerostin): sclerosteosis 1 (OMIM:269500, 1/1)
